# enlarged pituitary intermediate lobe

Organism: Mus musculus
Source: Mouse Genome Informatics, Mammalian Phenotype annotations of single-gene genotypes

increased size of the thin boundary between the adenohypophysis and neurohypophysis of the pituitary that produces melanocyte stimulating hormone (MSH); this area is small or absent in mammalian adults

Genes whose perturbation gives this phenotype (1):
- Drd2 (dopamine receptor D2): Drd2<tm1Mok>/Drd2<tm1Mok> PMID:9140068

Further genes annotated to more specific terms (2):
- Cdkn1b (cyclin dependent kinase inhibitor 1B)
- Tpx2 (TPX2, microtubule-associated)

Identifier: MP:0008370
Synonyms: increased pituitary intermediate lobe size
Parent terms: is a abnormal pituitary intermediate lobe morphology
Child terms with annotated genes: pituitary intermediate lobe hyperplasia (3)
